Disease: Fetomaternal alloimmune thrombocytopenia 2
Species: Rattus norvegicus
Database: Rat Genome Database disease ontology annotations
Description: A fetomaternal alloimmune thrombocytopenia caused by the destruction of platelets in the fetus or newborn by maternal alloantibodies directed against paternally-inherited variants in platelet glycoprotein IIb (GPIIb) encoded by the ITGA2B gene on chromosome 17q21.
Identifier: DOID:9009372
Synonyms: FMAIT2
Parent terms: is a Neonatal Alloimmune Thrombocytopenia
Evidence codes: ISO sequence orthology

Genes annotated directly (1):
- Itga2b (integrin subunit alpha 2b): ISO from ClinVar; ISO from OMIM
